Organism: Caenorhabditis elegans
Source: Alliance of Genome Resources disease annotations
Evidence codes: IEA electronic annotation

Associated genes (1):
- hmg-1.2 (High mobility group protein 1.2): implicated via orthology, IEA based on HMGB3 (Hsa)

Disease: syndromic microphthalmia 13
A syndromic microphthalmia characterized by colobomatous microphthalmia, microcephaly, short stature, and psychomotor retardation that has material basis in mutation in the HMGB3 gene on chromosome Xq28.
Identifier: DOID:0111811
Synonyms: colobomatous microphthalmia with microcephaly, short stature, and psychomotor retardation; MAINE MICROPHTHALMOS; MCOPS13; X-linked colobomatous microphthalmia-microcephaly-intellectual disability-short stature syndrome
Parent terms: is a X-linked monogenic disease; is a syndromic microphthalmia; is a microcephaly
